posterior orbital bristle
Drosophila melanogaster, FlyBase phenotype annotations (phenotypic class, or the anatomical structure affected)

Posterior-most orbital bristle that points posteriorly.

Identifier: FBbt:00004119
Synonyms: posterior reclinate orbital bristle
Parent terms: is a orbital bristle

Genes whose perturbation gives this phenotype (6):
- CtBP (C-terminal Binding Protein): CtBP<87De-10> (somatic clone - Minute background) PMID:20730908
- dwg (deformed wings): dwg<7> PMID:4624778
- Fas2 (Fasciclin 2): Fas2<EB112> PMID:7479828
- H (Hairless): H<11>
- sc (scute): sc<ebs1> PMID:10207068; sc<eas4> PMID:10207068; sc<eas211> PMID:10207068; 2 more
- Zw10 (Zeste-white 10): Zw10<4> PMID:4631596; Zw10<5> PMID:4631596
